Set: BIOCARTA_CB1R_PATHWAY
Species: Homo sapiens
Database: MSigDB 2026.2.Hs, BioCarta pathways
Description: Metabolism of Anandamide, an Endogenous Cannabinoid

Members (7):
BAAT CNR1 CNR2 FAAH PLD1 PLD2 PLD3
